KMT2A (lysine methyltransferase 2A)
Homo sapiens, ChEA3 tissue library, brain

Content: genes co-expressed with the factor in samples of this tissue

Co-expressed genes (300):
ZC3H13, OR4R1P, RPS4XP23, PDLIM3, RP11-100E13.3, RP11-147L13.7, GAB4, LDC1P, ISX, ARMC1, MAJIN, C4orf33, UBE2F, ZNF544, CCDC142, USP17L6P, CD101, FIP1L1, RPAP2, SULT1B1, ASTN2, KIAA1328, HDAC9, FAM228B, FAM241A,
FRK, CFLAR, BLOC1S6, FSIP2, ADAMTSL3, HMGB1P28, ANKRD36C, TBC1D8B, ANKRD36, WDPCP, CCDC88A, TMIGD2, MIPOL1, CAVIN4, NOPCHAP1, ACOT11, TRAPPC3L, ZNF471, CYP3A5, KPNA5, EEF1A1P25, TRIM9, CCDC125, MYLK3, MEI4,
HOXA13, TMEM45A, ZSCAN30, FMO5, FBLN1, KYNU, CFAP69, TMEM212, XAF1, RASEF, ATP9B, NBEA, AHI1, SZT2, ANKRD36B, TIGD1, CCDC144A, PCM1, NEDD4, CPLANE1, UBR5, FBXO15, KLRC1, CCDC144BP, SFT2D2,
ODF2L, ADAM32, SHISA9, ZNF638, INTU, KMT2C, RP11-536C10.3, PNISR, SHPRH, CRACR2A, PPP1R14D, KLRD1, SMG1, REL, BMS1P1, KMT2E, ERGIC2, SPEN, ZBTB10, HTN1, ZC3H11D, PHIP, CLN5, CYSLTR1, MORC4,
FAM197Y2, SPTLC3, AP000769.1, TTN, CHD9, RDH16, CSPG4P12, PEAK1, TNRC6B, BDP1, SOD2, B4GALNT2, LRRC37A4P, HLA-DQA1, CCDC66, NTRK3, ATXN3, REXO1L1P, RASAL2, RP1-76C18.1, POLR2J3, TOGARAM2, ATP10B, CCDC122, PCLO,
GADL1, NAV3, AL023806.1, DNAJC10, ANKRD36BP2, RBM25, RP11-646D13.1, TTC3, AGO3, CHD2, PGM5P2, PRRX2, CLIP1, TMEM182, POGZ, AKR1B15, LRP8, GABPB2, BAZ2B, UNC79, ERVW-1, TCAF2, ZNF292, YLPM1, ARHGAP21,
ERC2, CEP350, EYS, DACT3, SRGAP3, HYDIN2, MACF1, FOXG1, CYB5R5, SPATA6L, ARHGAP15, JMJD1C, AMD1, GOLGB1, ALPK1, USP32P1, MCF2L2, KCNE4, FCRL5, HERC1, PCNT, CHD6, PRDM2, ZZEF1, ARMCX4,
APOC1P1, ASB3, ZNF37BP, RP11-749H20.3, ANK3, HELB, RP11-124L9.2, ZNF37A, ALMS1, MAP1B, CFAP54, RNPC3, NSD3, ARHGAP39, CEP170, FTO, UNC80, SMG1P1, ZNF532, UBN2, ABCC9, MPV17L, MAB21L3, CCSER1, MAGI2,
NPIPB5, PLEKHA5, SLC2A11, DIS3L, OGA, CCDC171, PARP15, VPS13B, GTF2IP7, NFAT5, KALRN, GPATCH8, MBD5, NF1, LUC7L3, PPFIA2, LDHAL6CP, XRN1, MPDZ, LRRC37A17P, ZNF382, L3MBTL1, CHM, TPH2, ADD2,
CYB5R4, ORC4, TET2, UGT2A1, ZNF445, ACSM2B, SREK1, FLRT2, PUS7L, NOS1, ANKRD20A5P, KAT6B, CAPS2, DMD, HECW1, SLC4A8, SCN3A, PTPN4, MYORG, GRIK2, LRRC37A5P, SRRM4, ABCA6, RPS6KA5, ABCA9,
UBE3A, ANKRD12, MTRFR, KIDINS220, CPAP, SYNE2, SLC30A2, RP11-484L7.2, MFN1, UBR4, TANC2, CCDC30, TCF4, CEP290, JAKMIP2, PCDHA4, ZDHHC17, ERC1, RUFY2, GALR1, EML6, CD6, DPY19L2P1, AC008072.1, LST1,
CLASP1, TBC1D8, ATM, NEMF, ADGRB3, VPS13C, INO80C, ACSM2A, CREB5, RP11-455G16.1, SMG1P7, FBXL20, FER, RSPH3, NCAM1, SYN3, ADGB, SLC38A1, RP11-526A4.1, PRDM7, MYO6, GOLGA8B, ZNF891, C2orf81, RP11-47I22.4
